# mmu-miR-212-3p

Organism: Mus musculus
Source: Enrichr library miRTarBase 2017
Set type: experimentally supported targets of a microRNA
Resource: http://mirtarbase.mbc.nctu.edu.tw/

Genes (18):
Ado, Arrdc3, Cdc37l1, Cdh4, Elovl7, Foxo3, Sco1, Mmp9, Rgs7bp, Rictor, Slc11a2, Stambp, Tnfsf10, Usp54, Vmp1, Xrcc2, Zfyve1, Zyg11b
